Organism: Homo sapiens
Source: Harmonizome dataset GO Molecular Function Annotations 2015
Set type: molecular function

Genes (3):
- CCDC126 (coiled-coil domain containing 126)
- MGAT5B (alpha-1,6-mannosylglycoprotein 6-beta-N-acetylglucosaminyltransferase B)
- MGAT5 (alpha-1,6-mannosylglycoprotein 6-beta-N-acetylglucosaminyltransferase)

Gene set: alpha-1,6-mannosylglycoprotein 6-beta-n-acetylglucosaminyltransferase activity
Catalysis of the reaction: UDP-N-acetyl-D-glucosamine + N-acetyl-beta-D-glucosaminyl-1,2-alpha-D-mannosyl-1,3(6)-(N-acetyl-beta-D-glucosaminyl-1,2-alpha-D-mannosyl,1,6(3))-beta-D-mannosyl-1,4-N-acetyl-beta-D-glucosaminyl-R = UDP + N-acetyl-beta-D-glucosaminyl-1,2-(N-acetyl-beta-D-glucosaminyl-1,6)-1,2-alpha-D-mannosyl-1,3(6)-(N-acetyl-beta-D-glucosaminyl-1,2-alpha-D-mannosyl-1,6(3))-beta-D-mannosyl-1,4-N-acetyl-beta-D-glucosaminyl-R. Only branched mannose glycopeptides with non-reducing N-acetylglucosamine terminal residues act as acceptors. (Gene Ontology, GO_0030144)
Link: http://amigo.geneontology.org/amigo/term/GO:0030144
